Gene set: GOBP_MITOCHONDRIAL_ELECTRON_TRANSPORT_NADH_TO_UBIQUINONE
Species: Mus musculus
Database: MSigDB 2026.2.Mm, GO biological process
Description: mitochondrial electron transport, NADH to ubiquinone
Exact source: GO:0006120

Members (33):
- Ndufs2 (NADH:ubiquinone oxidoreductase core subunit S2)
- Bdnf (brain derived neurotrophic factor)
- Ndufc2 (NADH:ubiquinone oxidoreductase subunit C2)
- Ndufs7 (NADH:ubiquinone oxidoreductase core subunit S7)
- Park7 (Parkinson disease (autosomal recessive, early onset) 7)
- Fmc1 (formation of mitochondrial complex V assembly factor 1)
- mt-Nd5 (NADH dehydrogenase 5, mitochondrial)
- Dld (dihydrolipoamide dehydrogenase)
- Ndufb6 (NADH:ubiquinone oxidoreductase subunit B6)
- mt-Nd3 (NADH dehydrogenase 3, mitochondrial)
- Ndufa4l2
- Ndufa10 (NADH:ubiquinone oxidoreductase subunit A10)
- Iscu (iron-sulfur cluster assembly enzyme)
- Ndufs6 (NADH:ubiquinone oxidoreductase core subunit S6)
- mt-Nd6 (NADH dehydrogenase 6, mitochondrial)
- Ndufs8 (NADH:ubiquinone oxidoreductase core subunit S8)
- Coq9 (coenzyme Q9)
- mt-Nd2 (NADH dehydrogenase 2, mitochondrial)
- Dnajc15 (DnaJ heat shock protein family (Hsp40) member C15)
- Ndufb9 (NADH:ubiquinone oxidoreductase subunit B9)
- Ndufb3 (NADH:ubiquinone oxidoreductase subunit B3)
- Ndufs1 (NADH:ubiquinone oxidoreductase core subunit S1)
- Ndufv1 (NADH:ubiquinone oxidoreductase core subunit V1)
- mt-Nd1 (NADH dehydrogenase 1, mitochondrial)
- Ndufb2 (NADH:ubiquinone oxidoreductase subunit B2)
- mt-Nd4 (NADH dehydrogenase 4, mitochondrial)
- Ndufa11 (NADH:ubiquinone oxidoreductase subunit A11)
- Pink1 (PTEN induced putative kinase 1)
- Ndufa8 (NADH:ubiquinone oxidoreductase subunit A8)
- Ndufs3 (NADH:ubiquinone oxidoreductase core subunit S3)
- Ndufb8 (NADH:ubiquinone oxidoreductase subunit B8)
- Ndufa7 (NADH:ubiquinone oxidoreductase subunit A7)
- Ndufv2 (NADH:ubiquinone oxidoreductase core subunit V2)
